microRNA set: mir-1805
Organism: Gallus gallus
Source: miEAA, miRBase Family precursor

microRNAs (1):
gga-mir-1805
